# MAP3K1

Organism: Homo sapiens
Source: Enrichr library KEA 2015
Set type: substrates of a kinase
Resource: http://amp.pharm.mssm.edu/Enrichr

Genes (13):
ETS2, FADD, MAFA, MAP2K1, MAP2K3, MAP2K4, MAP2K7, MAP3K1, MAP3K11, MAPK1, MAPK3, SRPK2, STAT3
